Organism: Gallus gallus
Source: Gene Ontology annotations
Aspect: cellular component
Evidence codes: IBA biological aspect of ancestor; IEA electronic annotation

Genes annotated directly (2):
- SLX9 (SLX9 ribosome biogenesis factor): part of, IEA
- UTP4 (UTP4, small subunit processome component): part of, IEA

Genes annotated directly: part of, IBA (4):
BMS1, SRFBP1, TBL3, UTP20

Further genes annotated to more specific terms (15):
BOP1, CASP8, IMP3, IMP4, MPHOSPH10, NOC2L, NOC4L, NOL6, NOP14, PES1, PWP2, RRP7A, UTP18, UTP6, WDR12

GO term: 90S preribosome
A large ribonucleoprotein complex considered to be the earliest preribosomal complex. In S. cerevisiae, it has a size of 90S and consists of the 35S pre-rRNA, early-associating ribosomal proteins most of which are part of the small ribosomal subunit, the U3 snoRNA and associated proteins.
Identifier: GO:0030686
Parent terms: is a preribosome
Child terms with annotated genes: Noc1p-Noc2p complex (2); Noc4p-Nop14p complex (2); Pwp2p-containing subcomplex of 90S preribosome (3); UTP-C complex (2); Mpp10 complex (3); PeBoW complex (3)
